fumarylpyruvate hydrolase activity
Gallus gallus, Gene Ontology annotations

Catalysis of the reaction: fumarylpyruvate + H2O = fumarate + pyruvate + H+.

Identifier: GO:0034545
Parent terms: is a hydrolase activity, acting on carbon-carbon bonds, in ketonic substances
Aspect: molecular function
Evidence codes: IEA electronic annotation

Genes annotated directly (1):
- FAHD1 (fumarylacetoacetate hydrolase domain containing 1): enables, IEA
